Organism: Homo sapiens
Source: GenCC gene-disease validity submissions

Genes (1):
- MAP3K7 (mitogen-activated protein kinase kinase kinase 7): strong (autosomal dominant, Ambry Genetics); strong (autosomal dominant, Labcorp Genetics (formerly Invitae)) PMID:12612583 PMID:27426733; strong (autosomal dominant, G2P) PMID:27426733 PMID:27426734; strong (autosomal dominant, PanelApp Australia) PMID:27426733

Disease: frontometaphyseal dysplasia 2
Identifier: MONDO:0014935
